BIOCARTA_CDC25_PATHWAY
Rattus norvegicus, MSigDB C2, Enrichment Map gene sets

Note: members projected from human orthologs

Genes (9):
Atm, Cdc25a, Cdc25b, Cdc25c, Cdk1, Chek1, Myt1, Wee1, Ywhah
